GO term: purine nucleoside triphosphate catabolic process
Species: Homo sapiens
Database: Gene Ontology annotations
Description: The chemical reactions and pathways resulting in the breakdown of purine nucleoside triphosphate, a compound consisting of a purine base linked to a ribose or deoxyribose sugar esterified with triphosphate on the sugar.
Identifier: GO:0009146
Synonyms: purine nucleoside triphosphate breakdown; purine nucleoside triphosphate catabolism; purine nucleoside triphosphate degradation
Parent terms: is a purine nucleoside triphosphate metabolic process; is a nucleoside phosphate catabolic process
Child terms with annotated genes: purine deoxyribonucleoside triphosphate catabolic process (3)
Aspect: biological process
Evidence codes: IBA biological aspect of ancestor

Genes annotated directly (1):
- ITPA (inosine triphosphatase): involved in, IBA

Further genes annotated to more specific terms (3):
NUDT15, NUDT16, SAMHD1
